TMA16 (Homo sapiens): relations recorded in curated interaction databases

TMA16 interacts with AP2M1 (IntAct/BioGRID) [PMID 32296183]; APP (BioGRID) [PMID 21832049]; ARGLU1 (IntAct) [PMID 30698747]; ARK2N (IntAct/BioGRID) [PMID 28514442]; CAND1 (IntAct/BioGRID) [PMID 21145461]; CASTOR1 (IntAct/BioGRID) [PMID 32296183]; CBX4 (IntAct/BioGRID) [PMID 26496610]; CENPF (IntAct/BioGRID) [PMID 28514442]; CKAP4 (BioGRID) [PMID 24981860]; CLCC1 (BioGRID) [PMID 33961781]; CPSF7 (BioGRID) [PMID 24981860]; CSNK1E (BioGRID) [PMID 24981860]; CTTN (BioGRID) [PMID 24981860]; DDRGK1 (BioGRID) [PMID 32807901]; DDX24 (BioGRID) [PMID 35864588]; ECT2 (BioGRID) [PMID 31586073]; EEA1 (IntAct/BioGRID) [PMID 28514442]; ESR1 (IntAct/BioGRID) [PMID 31527615]; FBXW7 (BioGRID) [PMID 33658012]; FZR1 (BioGRID) [PMID 33306668]; G3BP1 (IntAct/BioGRID) [PMID 19615732]; GATA4 (BioGRID) [PMID 35182466]; GOLGA3 (IntAct/BioGRID) [PMID 28514442]; H3-3A (BioGRID) [PMID 36089195]; H3-3B (BioGRID) [PMID 36089195].
TMA16 interacts with H3C1 (BioGRID) [PMID 36089195]; H3C10 (BioGRID) [PMID 36089195]; H3C11 (BioGRID) [PMID 36089195]; H3C12 (BioGRID) [PMID 36089195]; H3C2 (BioGRID) [PMID 36089195]; H3C3 (BioGRID) [PMID 36089195]; H3C4 (BioGRID) [PMID 36089195]; H3C6 (BioGRID) [PMID 36089195]; H3C7 (BioGRID) [PMID 36089195]; H3C8 (BioGRID) [PMID 36089195]; H4C1 (BioGRID) [PMID 30804502]; H4C11 (BioGRID) [PMID 30804502]; H4C12 (BioGRID) [PMID 30804502]; H4C13 (BioGRID) [PMID 30804502]; H4C14 (BioGRID) [PMID 30804502]; H4C15 (BioGRID) [PMID 30804502]; H4C16 (BioGRID) [PMID 30804502]; H4C2 (BioGRID) [PMID 30804502]; H4C3 (BioGRID) [PMID 30804502]; H4C4 (BioGRID) [PMID 30804502]; H4C5 (BioGRID) [PMID 30804502]; H4C6 (BioGRID) [PMID 30804502]; H4C8 (BioGRID) [PMID 30804502]; H4C9 (BioGRID) [PMID 30804502]; HABP4 (BioGRID) [PMID 28695742].
TMA16 interacts with HDLBP (BioGRID) [PMID 36244648]; HERC2 (BioGRID) [PMID 29511261]; HK2 (BioGRID) [PMID 35271311]; HNF4A (BIND) [PMID 14988562]; HOXA5 (BioGRID) [PMID 24981860]; HTT (IntAct) [PMID 32814053]; IKBKG (IntAct/BioGRID) [PMID 20098747]; KLHL2 (IntAct/BioGRID) [PMID 25416956, 31515488, 32296183]; KLHL20 (IntAct/BioGRID) [PMID 28514442]; KRTAP10-7 (IntAct/BioGRID) [PMID 25416956]; LIN28A (IntAct) [PMID 34816099]; LRPAP1 (BioGRID) [PMID 24981860]; LYAR (IntAct/BioGRID) [PMID 17353931, 24981860]; MAFB (BioGRID) [PMID 31822558]; MAP1LC3B (IntAct) [PMID 20562859]; MAP4K3 (BioGRID) [PMID 32640226]; MCC (IntAct) [PMID 17353931]; MECP2 (BioGRID) [PMID 24981860]; MID1IP1 (BioGRID) [PMID 33961781]; MRPS15 (BioGRID) [PMID 35271311]; MYC (BioGRID) [PMID 35013218, 36424410]; MYCN (BioGRID) [PMID 35013218]; NEDD4L (BioGRID) [PMID 19953087]; NHERF2 (IntAct/BioGRID) [PMID 28514442]; OBSL1 (BioGRID) [PMID 31343991].
TMA16 interacts with PATJ (IntAct) [PMID 28514442]; PAX8 (IntAct) [PMID 20195357]; PHF3 (IntAct/BioGRID) [PMID 28514442, 33961781]; PHF6 (BioGRID) [PMID 24981860]; PIP4K2A (BioGRID) [PMID 24981860]; PLEKHA4 (BioGRID) [PMID 31091453]; PPID (IntAct/BioGRID) [PMID 28514442, 33961781]; PPIL4 (IntAct/BioGRID) [PMID 28514442]; PRPF38A (BioGRID) [PMID 24981860]; PRRC2A (IntAct/BioGRID) [PMID 28514442]; PYGB (IntAct/BioGRID) [PMID 28514442]; PYHIN1 (BioGRID) [PMID 28077445]; RABL6 (IntAct/BioGRID) [PMID 28514442]; RAD18 (BioGRID) [PMID 31076518]; RAF1 (BioGRID) [PMID 36244648]; RBM12 (IntAct/BioGRID) [PMID 28514442, 33961781]; RC3H1 (BioGRID) [PMID 30209976]; RECQL4 (BioGRID) [PMID 29229926]; RPL10 (IntAct/BioGRID) [PMID 26496610]; RPS21 (BioGRID) [PMID 24981860]; RPS6KB2 (BioGRID) [PMID 35271311]; SEC24D (IntAct/BioGRID) [PMID 28514442]; SERBP1 (BioGRID) [PMID 28695742]; SNRNP70 (BioGRID) [PMID 29802200]; SP100 (IntAct/BioGRID) [PMID 24981860].
TMA16 interacts with SUPT4H1 (IntAct/BioGRID) [PMID 28514442]; SUPT6H (IntAct/BioGRID) [PMID 28514442]; TACO1 (BioGRID) [PMID 24981860]; TNPO1 (IntAct/BioGRID) [PMID 28514442, 33961781, 35271311]; TNPO2 (IntAct/BioGRID) [PMID 28514442, 33961781, 35271311]; TP53BP1 (IntAct/BioGRID) [PMID 24981860]; TRIM31 (BioGRID) [PMID 34650049]; TRIM67 (BioGRID) [PMID 36215168]; TSPYL2 (IntAct/BioGRID) [PMID 32296183]; UBE2O (BioGRID) [PMID 34921745]; UFL1 (BioGRID) [PMID 32807901]; XPO1 (BioGRID) [PMID 26673895]; ZRANB1 (BioGRID) [PMID 35944360].